Organism: Homo sapiens
Source: Enrichr library Rare Diseases AutoRIF ARCHS4 Predictions
Set type: genes associated with a disease
Resource: https://amp.pharm.mssm.edu/geneshot/

Genes (200):
A2M, ABCD1, ACP2, ACP5, ACSL1, ACSL4, ADA2, ADGRE2, AGT, AHSG, ALB, AMBP, AMPD3, AOAH, APOB, APOBR, APOC1, APOC4-APOC2, APOH, AQP9, ARAP1, ARHGEF10L, ARHGEF11, ARRB2, ASGR2,
BCL3, C1QA, C1QC, C1RL, C2, C3AR1, C4A, C5AR1, CAPG, CCR1, CCR5, CCRL2, CD14, CD163, CD4, CEBPB, CFB, CFI, CHMP4B, CHST15, CP, CREG1, CSF1R, CTDSP1, CTSA,
CTSB, CTSD, CTSH, CTSS, CTSZ, CXCL16, CYBB, CYP27A1, DHX58, DRAM1, EFHD2, EHBP1L1, EHD1, EMILIN2, F11, F2, F5, FCER1G, FCGRT, FGA, FGB, FGL1, FLVCR2, FTL, GAA,
GK, GM2A, GNS, GPR84, GRAMD1A, GRINA, GRN, HCK, HEXB, HGD, HK3, HNMT, ICAM1, IER3, IFI30, IFNGR2, IGF2R, IL10RA, IL13RA1, IL1RN, IL6R, IRAK2, ITGAM, ITGAX, ITIH2,
ITIH3, KCNQ1, KHNYN, LAMP1, LAPTM5, LGALS9, LGMN, LHFPL2, LILRB1, LILRB2, LILRB3, LILRB4, LILRB5, LITAF, MAN2B1, MAPKAPK2, MGAT1, MMP19, MPEG1, MS4A7, MYO9B, NCF2, NFKB2, NINJ1, NOD2,
NPC2, NPL, NUCB1, OGFR, OSCAR, PAH, PARP10, PFKFB3, PIK3AP1, PIK3R5, PILRA, PLAUR, PLEKHO2, PRKCD, PROC, PSAP, RAB20, RAB7B, RASSF4, RELB, RNF19B, RXRA, SBNO2, SELENOP, SERPINA1,
SERPINA3, SERPINA7, SERPIND1, SERPINF2, SIGLEC1, SIGLEC9, SIRPA, SLC15A3, SLC43A2, SLC49A3, SLC7A7, SLCO2B1, SNTB1, SOCS3, SPHK1, SPI1, SPSB1, SQOR, SRC, STAB1, STAT6, STK40, STX11, STXBP2, TCIRG1,
TF, TGOLN2, THEMIS2, TICAM1, TLR2, TLR8, TMBIM1, TMEM127, TMEM51, TNFAIP2, TNFRSF14, TNFRSF1B, TNFSF13, TNIP1, TOM1, TPP1, TRIM25, TYMP, TYROBP, UGT2B10, UNC93B1, VASP, VSIG4, XXBAC-BPG116M5.17, ZC3H12A

Gene list: Wilson-Mikity syndrome
